Cell type: Endothelial cell, Capillary
Species: Homo sapiens
Database: CellMarker 2.0
Cell Ontology: CL:0000115
Papers: Integrated Single-Cell Atlas of Endothelial Cells of the Human Lung. Circulation 2021 (PMID 34030460)
Tissue: Capillary
Condition: normal

Marker genes (8):
- GPIHBP1 (glycosylphosphatidylinositol anchored high density lipoprotein binding protein 1): experiment (PMID 34030460)
- EPAS1 (endothelial PAS domain protein 1): experiment (PMID 34030460)
- PRX (periaxin): experiment (PMID 34030460)
- FCN3 (ficolin 3): experiment (PMID 34030460)
- CA4 (carbonic anhydrase 4): experiment (PMID 34030460)
- ADGRE5 (adhesion G protein-coupled receptor E5): experiment (PMID 34030460)
- NTRK2 (neurotrophic receptor tyrosine kinase 2): experiment (PMID 34030460)
- ZNF608 (zinc finger protein 608): experiment (PMID 34030460)
